Nodding Spasm
Homo sapiens, Harmonizome dataset DisGeNET Gene-Disease Associations

Link: https://www.disgenet.org/browser/0/1/0/C0546878
Set type: disease
Association: gene-disease associations curated from genetic association studies
Measurement: genetic association by data aggregation from genome-wide association and other genetic association studies

Genes (8):
- CRH (corticotropin releasing hormone)
- DIMT1 (DIM1 rRNA methyltransferase and ribosome maturation factor)
- HSD17B4 (hydroxysteroid 17-beta dehydrogenase 4)
- KIF2A (kinesin family member 2A)
- POMC (proopiomelanocortin)
- TSC1 (TSC complex subunit 1)
- TSC2 (TSC complex subunit 2)
- UPB1 (beta-ureidopropionase 1)
